Organism: Homo sapiens
Source: miEAA, NPInter mature

microRNAs (2):
- hsa-miR-769-3p
- hsa-miR-193b-3p

microRNA set: METTL13
